C2orf69 (Homo sapiens): relations recorded in curated interaction databases

C2orf69 interacts with CBX1 (IntAct) [PMID 21888893]; HDAC1 (IntAct/BioGRID) [PMID 26496610]; KIF11 (IntAct/BioGRID) [PMID 26496610]; KLC3 (IntAct/BioGRID) [PMID 26496610]; SORT1 (IntAct/BioGRID) [PMID 26496610]; TACC3 (IntAct/BioGRID) [PMID 26496610]; VPS26A (IntAct/BioGRID) [PMID 26496610].